Organism: Homo sapiens
Source: miEAA, MNDR precursor

microRNAs (1):
hsa-mir-146a

microRNA set: Autoimmune lymphoproliferative syndrome
